Organism: Homo sapiens
Source: Enrichr library Rummagene signatures
Set type: gene sets mined from supplementary tables of open-access papers
Resource: https://rummagene.com/

Labelled down (947):
LSM3, ZC3H13, CNIH1, NCOA6, SRSF6, CCNB1IP1, H2AZ1, SUCLA2, SCAF8, SACS, PSEN1, GLOD4, MTSS1, CYFIP2, STAG1, GTF2H1, RIMS3, ATF2, RTN3, CTR9, HDAC2, SNN, ST13P4, LIG1, CKS2,
TIAM1, MRPL48, KANSL2, SNRNP200, TMA7B, ATP5PF, MBTPS1, RSBN1, KIF20A, PHTF2, FAM184A, MTDH, U2SURP, ZFPM2, KLF10, STX6, BZW2, NCK1, EIF1AY, SHTN1, GDI2, AHCY, CXXC4, NAA16, OGG1,
MKRN4P, ASAP2, MXI1, LRPPRC, TMF1, COMMD3-BMI1, ITGAE, ZNF23, ZNHIT3, ZFR, FRAT1, RPL11, COX7A2L, FAAP100, TAF2, SALL2, RNF38, RGS7, KHDRBS1, ANP32A, UTP14A, TMED2, TUBGCP3, FEM1B, MTMR9,
FANCL, NPAT, MRPS17, YWHAQ, ST13P5, CREB1, MEIS2, RGS17, GCH1, LYSET, EIF3L, NUP133, CD24, LMAN2L, STAC, LRBA, NARS2, DNTTIP2, RNF11, HNRNPAB, ADNP, ZNF532, CSNK1E, RHOT1, EIF3M,
AUTS2, FANCF, NUP107, SSX2IP, UBE3A, TFDP1, FAM168B, SOX4, RANBP6, PRUNE1, SINHCAF, PCNA, CPSF6, OLA1, ANGEL2, TARS1, PMS1, USP22, MYD88, JARID2, ANKS1A, ZC3H11A, SERINC1, MEAF6, PAXIP1,
ING3, TAF5, UBE2E1, DROSHA, TMX1, SEC11A, TSN, EIF3I, CBR4, STAU1, OBI1, CETN3, RMI1, TUBGCP2, CAMK2G, MARCHF8, ZNF248, TM9SF2, THOC7, BEND5, POLR3E, MED17, PSMA3, RFC3, MCF2L,
SNRPE, DCK, POT1, PCBP1, RPL36A, TMEM151B, ASF1A, AP1G1, SLTM, HMGB3, ZFP64, DPP8, FBXO38, CBX1, RIMBP2, SMC3, TTC19, ZNF562, ENAH, ATXN10, PCMTD2, SIAH1, ZCCHC10, DDC, IPO5,
HMG20A, MRPS27, PTTG3P, ADD2, RPL10A, FAM216A, OSBPL9, DPM1, ADGRA3, FBXO11, ARHGEF18, TMX4, TRIM2, SLC35A1, ACACA, PRKAR2B, VPS26A, SLC18A2, TULP4, SMARCE1, UBQLN2, HMGN2, UBE2G1, NUP50, UBA3,
MCM7, NAP1L1, FUBP1, BABAM1, XYLT1, MELK, DLK1, STMN4, PARP6, SERPINE2, MSANTD3-TMEFF1, IARS2, DET1, YME1L1, TSPYL1, CHGA, NUP88, PGD, CREBBP, SOCS5, MAPK6, ERH, PLCB1, CENPF, GTF3C2,
UQCRC2, RERE, ILF2, COA3, PTTG2, MAB21L1, ST13, COIL, GGNBP2, MFF, TPR, CAPZA2, PSMA4, GATA3, AUH, USP3, GMNN, HIC2, CERK, KPNA1, GGH, API5, EXOSC8, CDC23, HAT1,
TMPO, CCNA2, CCND1, ZFAND6, DCTN6, GCC2, SEPHS1, RNF111, TSPYL6, RAB21, CCNB1, SENP6, SUMO1, NAP1L3, MZT2B, GNAI1, GPX7, ZCCHC14, ZNF852, LAP3, TPTEP2-CSNK1E, CHST10, RNF139, TUG1, SLC4A1AP,
MAD1L1, NUDT11, RASA1, TCEA1, KDM3A, NEMP1, CEP170, ZKSCAN1, LYRM1, PSMB2, ATP6V1G1, CCDC90B, PKIA, LARP7, BCL11B, GUCY1A1, CTNNBIP1, AAR2, FBXO28, SNRK, PSMD10, RALGDS, VPS45, ABR, NFU1,
PPP2CA, BAZ2B, CENPU, RPIA, VAMP7, MRPL39, GOLM1, SMC1A, ANKRD12, SUMO2, VBP1, GNE, INTS13, NSA2, LRRC49, WDR82, RPS6KC1, NBEA, RPA1, SF3B5, TUBB, SPECC1L, DARS1, HNRNPH2, CDC20,
H2AZ2, GAL, DYNC1I2, RPS5, RBM7, RSL24D1, RGS5, GOLPH3, PRKCZ, FRY, RPF1, IFT52, CDKN1B, PBX3, TRIP4, SCG3, ATF7IP, RBM26, BACH2, LARP4, UBR7, SUZ12, CBFB, CTCF, EFNB2,
RAB11FIP2, DHX29, EAPP, ZCCHC8, KMT5B, NCBP3, VDAC1, TMEM14B, NDUFC2, PRKCA, PAIP1, RPL6, TBL2, MYO1B, CHN2, SAE1, CXADR, DUT, NUP155, RUNDC3B, ADGRB3, AVL9, ZC3H4, CCNG1, GSPT2,
CDK5R1, DDX46, ATP8A1, COPS4, CCT2, DHX40, GINS1, ALG5, RANBP9, EEF2, PRRC2B, PDIA6, CLNS1A, RABGGTB, SLC35G2, WDR37, GOLGA5, COPS3, NFYC, FAM163A, SLC18A1, SHLD2, ZNF292, CLASP2, APBA2,
UFM1, PSMB7, REXO4, TBC1D9, MDH2, TCF12, LRRC40, RPS27, N4BP2L1, WASF1, SUB1, ISL1, HNRNPH1, NOL9, PHC2, ZNF318, SUPT16H, RRM2, TRIT1, PLCL2, EIF1AX, TRMT1L, FBL, RPA3, MDC1,
RAPGEF6, DLG5, ESPL1, ASCC3, ZNF277, SNX7, TNFAIP1, MRFAP1L1, RALGAPB, CUEDC2, TOP2A, MIS12, TLE4, HARS2, CUL5, THSD7A, YTHDC1, RNF5, MEMO1, ADAM22, PPP1CC, PRKCB, SMNDC1, TMEM45A, KDM1A,
KLF11, ACVR1B, MSH2, GGCT, ARL6IP1, ABRAXAS2, PPP1R8, ARMCX1, SRPK1, LETMD1, WASHC3, HLTF, NUDT10, CCT3, MRFAP1, MAP4K4, RACGAP1, WTAP, ANP32CP, CYCS, PDCD10, DENR, ZMIZ1, HAND1, SARAF,
RAE1, KIF18B, RPL28, TSPYL4, FOXM1, ABCF1, MAP2K4, NOL4, CNOT8, NOVA1, ZNF266, CFAP20, ZBTB18, BTBD3, NDUFA5, DEK, UBE3C, RTCB, NOL11, TXNDC9, TOPBP1, SMARCA5, WSCD1, KLHL23, MOB4,
RPP30, TAF4, ZBTB35, PPM1B, ZC3H11B, CHD9, INSM1, LIN7C, DMXL2, BPTF, SPAST, PPIP5K2, SP3, ANKRD46, NT5DC2, IFRD1, FAM3C, OXSR1, TMA7, ZNF629, CDKN3, ACADM, KIF1B, UTP14C, HMGN3,
DCX, BUB3, SRR, CEP68, CERS6, TNPO1, POLR1D, FEN1, PABPC4, DSTN, KCND2, DDX3X, HERC1, KDM5B, WSB2, TMEM97, HNRNPA3, ZWINT, ZNF146, TYMS, MARCKSL1, MYCN, ACAT1, NCOR1, MSH6,
TYW1, SPAG5, ARMCX2, PPP3CB, PLXNC1, UNC119B, ACTL6B, CAMTA1, SACM1L, ZNF423, THYN1, AKAP11, MMADHC, RFC4, DAPK1, MKKS, MMUT, UBA2, RPL5, POGK, MAP4K3, CDC7, KAT6B, PRDX3, SMARCA4,
CKAP2, ASPN, RNASEH2A, KLHDC2, YTHDF2, ZNF880, TDP2, HDGFL3, TMEM14EP, GDAP1L1, FAM8A1, TIA1, DDX1, CASD1, NCK2, CHMP5, ORC4, UQCR10, MTMR4, ZZZ3, POSTN, OPA1, KIF11, NREP, JADE1,
EVL, PSMD11, EIF3A, BTF3, RPS15A, SOBP, GTF3A, FOXN3, CASC3, KCNB1, SHOC2, IDH1, PSMA2, NIPSNAP2, MORF4L1, PGAP4, TMEM14C, BRD7, PRPF31, CKS1B, GOLPH3L, NGDN, UGP2, MYT1, EBAG9,
VEZF1, PGLS, NELFCD, TAF7, UBE2E3, DNAJB9, TSPAN7, ARNT2, UXT, HMGB2, COX10, VIPAS39, AZIN1, GSE1, RFC5, TRIM33, SCN3A, PRC1, S100PBP, SRSF3, MAGI1, DDX39A, SLBP, CDC42EP3, PAICS,
TH, RABGAP1L, TDRD12, TERF2IP, SOX11, GTF2IRD1, MAD2L1, SMC6, ASPM, TFDP3, NDUFC2-KCTD14, ITFG1, SS18L1, EIF3F, SRSF9, ACTR3, KIF15, PRKAG1, MCM6, HDHD5, PCLAF, TUBB2B, GATA2, CAND1, TMEM14A,
GINS2, PAK5, SEC61G, FRG1, IGSF3, UFD1, GNPAT, FBXL12, ATMIN, MKRN1, NUP54, ZMYM4, GTF2E1, ARFGAP3, MICU2, TMEM14DP, YIPF1, HSD17B11, SLC38A2, PTBP2, TUBGCP4, XRCC5, PTGES3, RBMX, IMMT,
TOP2B, GRHPR, EIF2AK2, PELI1, EIF1B, HDDC2, CFDP1, ATP5F1E, SYNCRIP, BIRC5, PATZ1, MZT2A, RAB11A, PI4KA, PRKRA, HNRNPK, PTS, WIPF2, DYNLT1, DNMT3A, EEF1E1, ARPC1A, TMEM255A, ZNF329, STX12,
AFTPH, AP5M1, ELAVL4, EYA1, UBE2C, METAP2, UBE2D2, TYW1B, USP1, EIPR1, DOP1A, PIP4K2B, ZNF45, STRAP, EIF4A2, PAK2, TRIP13, DYNC1LI1, MRPL3, TSEN34, RNFT2, SLC25A46, SUN1, MTX2, RPS25,
UBE2B, LRRN3, KRCC1, FBXO21, TXNDC15, HNRNPA2B1, MFAP1, NASP, CRKL, MAB21L2, CHCHD2P9, ACYP1, XPO6, CIAPIN1, SMC4, PIKFYVE, RNF144A, ANKRD28, SRD5A1, CNBP, C1QBP, DTL, ATP5F1EP2, CCT6A, DOCK4,
TUFT1, TUSC3, RPS24, MTREX, WDR47, TPRKB, PBK, PPP1CB, REV3L, BMI1, ARPC3, TMEM50A, PSMB3, G3BP1, ISG20L2, PUM2, MOAP1, BRD8, EPM2AIP1, ASNSD1, YPEL5, VRK1, DESI2, FNBP1L, OPHN1,
CLASP1, CNOT2, SORBS1, PSIP1, TMEFF1, MEIS1, RAB4A, R3HDM1, HDAC1, PHIP, H1-10, PCNP, CRNKL1, NIF3L1, SMARCC1, TFAP2B, FYN, HELZ, RAN, EZH2, MLH1, CYTH2, ZNF804A, SPOP, RAB33A,
DBH, ISCA1, CUL3, FIS1, AQR, SMG8, THAP12, PPM1D, XPO1, IL7, ZDHHC3, SH3YL1, NAA50, NUP153, APEX1, RCBTB2, ITGB3BP, MCM2, EIF4ENIF1, ZDHHC17, HIRA, ZNF561, PIMREG, ACVR2B, VPS4B,
SEC24B, ZKSCAN7, TAF11, MRM2, DCLK1, PNMA2, ACTR1A, PPP2R3C, DIABLO, YPEL1, NFYB, ZMYM2, SCHIP1, FECH, BUB1B, PRIM1, UNC13B, TSPYL5, ZNF606, ANP32E, CLGN, DCUN1D1, INA, YTHDF3, NGRN,
KCNK3, CCNB2, GABARAPL2, TOX3, ABCD3, GNAQ, TRIM24, DZIP3, TBPL1, CTPS1, CSTF3, FBXO3, RTCA, SPTLC1, PTTG1, EIF3D, EEF1A2, KIF2C, LSM5, KCNQ2, SNX2, RPL24, LAPTM4B, MATR3, PRPF4,
TBC1D16, RNF10, MTHFD2, NUSAP1, TRRAP, TDG, ENOX1, TRMT5, ATIC, CSE1L, FRZB, PKIG, DLD, RBM39, HMMR, SLCO3A1, PRPSAP2, DPYSL2, MAP3K7, TPX2, CCNC, DNAJC9, FAM32A, ACSL1, CNOT7,
PARP2, ZNF189, FNDC3A, FGF13, RPA2, CCNI, ZNF24, SNRPB2, DLGAP5, TTI1, DUSP11, CHCHD2, PHOX2A, GOLGA7, TXNRD1, DCP2, RCN2, RAD23B, ORC5, SGPL1, PDS5B, SEH1L

Set: PMC3766266-1476-4598-12-70-S2.xlsx-DePreter 24 Down-Gene ID
Study: PMC3766266
